mmu-miR-5115
Mus musculus, Enrichr library TargetScan microRNA 2017

Set type: predicted targets of a microRNA
Resource: http://www.targetscan.org/

Genes (333):
Mgrn1, Hdac5, Rufy3, Ncor2, Lpin3, Taf4, Phf13, Rbm25, Poldip2, Tmem201, Lztr1, Adgrd1, Micu3, Tex19.1, Lrit3, Mkln1, Synpr, Myo5a, Slc10a2, Tmem170b, Tab3, Plxna2, Ovol1, Trim9, Cxcl10,
Cask, Snai1, Dot1l, Tsga13, Tor3a, Ndufa10, Rnd2, Eeig2, Mdga1, Cdk14, Tnfsfm13, Ninj1, Gemin7, Ush1g, Fkbp10, Tgm2, Arih1, Bcl11a, Rgs12, Msn, Cog5, Fmn1, Cxcr2, Cirbp, Mpeg1,
Acaca, Nup210, C1ORF216, Clic3, Lifr, Cavin4, Srrm1, Tll2, Adam11, Vps53, Sema5b, Ccnyl1, Npr3, Kras, Opn4, Arhgef26, Slc27a4, Igfbp5, Tmem165, Kif26a, Aff4, Nlrc3, Prune2, Slamf7, Tbl1x,
Prkca, Gpr26, Gpat4, Mapk14, Dync1i1, BOD1L1, Tcf7l2, Abhd10, Ermap, Enah, C9ORF139, Cers6, Mrps25, Ppp3r2, Nr2e1, Arpp19, Traf3, Lipg, Bri3bp, SRSF8, Rpa1, Sh3pxd2a, Lrrc1, Letm2, Entpd1,
Ppcdc, Ddx6, Ildr2, Kmt5a, Prpf4b, Pcdh7, Itpripl2, Nlgn2, Spata6, Ahdc1, Slc12a7, Mb21d2, Ctsk, Tgfa, Eif2b2, Mcc, Adamts6, Sec14l1, Dcun1d4, Tmem63a, Prkcz, Atxn10, Src, Heatr1, Irx4,
Maml1, Rptor, ZNF3, C8ORF58, St3gal2, C17ORF102, Tmem198, CASC10, Mdfic, Vsig2, ZNF644, Pard6b, Gmcl1, Asb1, Tubb1, Nek11, Pds5a, Enoph1, C1ORF115, Cry2, Spry3, Mier2, Akt3, Cdc40, Foxn3,
Klhl2, Sp6, Fbxl18, Txk, Rab11fip3, Bcdin3d, Timm13, Arl4a, Scarf2, Mgat3, Arhgap24, Celf5, Col12a1, Jakmip3, Msmo1, Tnfsf13, Klhl24, Arhgef15, Anxa6, Jph2, Ntn1, C7ORF73, Gon4l, Akap12, Coch,
Nmt1, Snx22, Slc44a5, Insl3, Dnase2b, Kcne1, Gipc2, Sel1l3, Srr, Aqp1, Hemk1, Fgf5, Insr, Abcb10, Zdhhc3, Masp2, Dapp1, Sned1, Mmp15, Ldlrad4, Ppp2r2a, Akap13, Ntrk2, Il22ra1, Tfec,
Cdh6, Ier2, Gucd1, Nat8l, Tango6, Abcc5, Zfp618, Actr3b, Ext1, Smurf1, Timp3, Klrg1, Tmem192, Disp3, Atrn, Mboat1, Txnrd1, Fbxl20, Ptgr3, Sit1, Bcat1, Slc66a3, D630045J12Rik, Nxpe3, Barx1,
Tnc, Grik3, Atoh8, Wnt1, Polr2d, Ube2d1, Mrps12, Frmd4a, Tmprss12, Pdxp, Pabir2, Stx16, Tnfaip1, Klhl25, Vip, Tacc1, Ankrd11, Ric8b, Epb41l5, Adora2a, Actb, Creb5, Baiap2, Ubfd1, Ash1l,
Smad9, Amph, Exph5, Phc3, Tmem63c, Sh3bgrl, Slc25a22, Gbp7, Rnf144b, Rab22a, Npm2, Elavl3, Rims3, Hgsnat, Sf1, Ophn1, Zbtb7a, Gfra1, C6ORF89, Pgr, Amotl2, Scrt1, Phactr1, Nfia, Slc6a20b,
Nicn1, Tshz2, Gpc3, Alcam, Zfp106, Cox10, Itch, Gcsam, Lgr6, Polr2g, Prrg4, Slc6a2, Dnajb5, Strbp, Iqcj, Keap1, Slc32a1, Usp7, Arfgap2, Dhx8, Twf1, Kcnk9, Pgm5, Pcsk1n, Yju2b,
Lipa, Oit3, Hps3, Tmem128, Them4, Stx17, Rhpn1, Hk1, Cbx6, Kif3b, Otx1, Hars1, C1ql1, Camk2a, N4bp3, Gabrp, Hvcn1, Ckap2l, Pde10a, Grap2, Pax9, Ankfy1, Osbpl2, Adam19, Upf2,
Clec1a, Celf1, Tmem184a, Ppp1r12b, Manea, Hoxa11, Septin5, Kcne5
